Organism: Homo sapiens
Source: Enrichr library GeDiPNet 2023
Set type: genes associated with a disease
Resource: http://gedipnet.bicnirrh.res.in/

Genes (21):
ABCC6 ABCG5 ABCG8 APOB APOE ERCC2 ERCC3 ERCC4 ERCC5 GSTA4 HS3ST1 KL LDLR LDLRAP1 LIPA LMNA NOS3 PCSK9 SERPINA1 SMARCAL1 WRN

Gene list: Arteriosclerosis
